resistance to chemicals: decreased (antimonite)
Saccharomyces cerevisiae S288C, Saccharomyces Genome Database phenotype annotations

Parent terms: is a resistance to chemicals: decreased

Genes whose perturbation gives this phenotype (2):
- ARR3 (Arr3p): null, classical genetics PMID:20655873; reduction of function, classical genetics, W130A, R150A, W158A, N176A, R230A, F266A, Y290A, F291A, F345A, S349A, N351A, F352A, E353A, and E380A PMID:26123064
- YCF1 (ATP-binding cassette glutathione S-conjugate transporter YCF1): null, classical genetics PMID:20655873
